TG(20:2n6/22:6(4Z,7Z,10Z,13Z,16Z,19Z)/18:3(9Z,12Z,15Z))
Homo sapiens, Harmonizome dataset HMDB Metabolites of Enzymes

Link: http://www.hmdb.ca/metabolites/HMDB53634
Set type: metabolite
Association: protein-metabolite associations by manual literature curation
Measurement: association by literature curation

Genes (34):
MOGAT2, LIPG, DGAT1, APOA4, CEL, APOB, PNPLA3, PNLIPRP2, APOA5, LPL, PNLIPRP1, CPT2, LIPA, LIPC, PNLIP, APOE, CD36, CETP, LIPE, P4HB, SLC27A1, LIPF, MOGAT1, DGAT2, APOC3,
CES1, MTTP, PLB1, MOGAT3, CPT1A, PNPLA4, APOA1, CPT1B, MGLL
